# GO0033631 cell cell adhesion mediated by integrin

Organism: Rattus norvegicus
Source: miEAA, miRWalk GO mature

microRNAs (2):
- rno-miR-124-3p
- rno-miR-29b-3p
